Compound: Bykomycin
Species: Homo sapiens
Database: DSigDB
Evidence: text mining of abstracts

Genes named with it (6):
- KSR1 (kinase suppressor of ras 1): PMID 21624484, 22776499, 22034163, 24396179, 24636906, 20828476
- ATP8A2 (ATPase phospholipid transporting 8A2): PMID 20411583, 21788586, 21447400, 23700433, 21437010, 23608524
- CASR (calcium sensing receptor): PMID 22940736, 22310712, 24593782, 24454825, 23314289, 23314289
- SLC9A6 (solute carrier family 9 member A6): PMID 21353205, 23301102, 24900282, 22285320, 19732954
- PRDX2 (peroxiredoxin 2): PMID 20526834, 20803215, 21209106, 23047943, 22886763, 23986578
- RYR1 (ryanodine receptor 1): PMID 20445169, 20445169, 20445169, 20445169, 19735302
